UTRN
Homo sapiens, Enrichr library BioPlex 2017

Set type: proteins that physically interact with the named protein or belong to its complex
Resource: http://bioplex.hms.harvard.edu/

Genes (13):
CPNE4, FAM167A, L3HYPDH, NDEL1, RHPN1, IFT70B, VHL, CAVIN1, SNTG2, ENTREP3, DMD, PHF19, CPNE5
